# Elevated expression in Macrophages (cell type)

Organism: Homo sapiens
Source: Human Protein Atlas

Genes (493):
- ABCA1: (cell type enhanced, 728.9 nCPM)
- ABCA6: (cell type enhanced, 131.0 nCPM)
- ABI3: (cell type enhanced, 68.0 nCPM)
- ABR: (cell type enhanced, 121.2 nCPM)
- ACP5: (cell type enhanced, 251.7 nCPM)
- ACSM4: (cell type enhanced, 5.5 nCPM)
- ADA2: (cell type enhanced, 142.8 nCPM)
- ADAM28: (cell type enhanced, 243.7 nCPM)
- ADAMDEC1: (cell type enhanced, 55.2 nCPM)
- ADAP2: (cell type enhanced, 244.7 nCPM)
- ADCY7: (cell type enhanced, 97.2 nCPM)
- ADGRE1: (cell type enhanced, 13.2 nCPM)
- ADPRH: (cell type enhanced, 18.3 nCPM)
- AIF1: (group enriched, 840.9 nCPM)
- ALOX15B: (cell type enhanced, 30.9 nCPM)
- ALOX5AP: (cell type enhanced, 379.2 nCPM)
- AOAH: (cell type enhanced, 488.7 nCPM)
- APBB1IP (amyloid beta precursor protein binding family B member 1 interacting protein): (cell type enhanced, 333.6 nCPM)
- APOBR: (cell type enhanced, 29.7 nCPM)
- APOE: (cell type enhanced, 1733.0 nCPM)
- ARHGAP25: (cell type enhanced, 147.6 nCPM)
- ARHGAP30: (cell type enhanced, 80.7 nCPM)
- ARHGAP31: (cell type enhanced, 161.9 nCPM)
- ARHGAP4: (cell type enhanced, 34.0 nCPM)
- ARL11: (cell type enhanced, 22.2 nCPM)
- ARL4C: (cell type enhanced, 271.9 nCPM)
- ARRB2: (cell type enhanced, 199.1 nCPM)
- ASB11: (cell type enhanced, 11.9 nCPM)
- ASTL: (cell type enhanced, 36.1 nCPM)
- ATP8B4: (cell type enhanced, 376.2 nCPM)
- AXL: (cell type enhanced, 201.4 nCPM)
- BATF3: (cell type enhanced, 19.3 nCPM)
- BCAT1: (cell type enhanced, 267.6 nCPM)
- BTK: (cell type enhanced, 66.5 nCPM)
- C1orf162: (cell type enhanced, 337.8 nCPM)
- C1QA: (group enriched, 34.6 nCPM)
- C1QB: (group enriched, 2524.3 nCPM)
- C1QC: (group enriched, 1290.5 nCPM)
- C3AR1: (cell type enhanced, 206.2 nCPM)
- C5AR2 (complement C5a receptor 2): (cell type enhanced, 84.4 nCPM)
- CARD16 (caspase recruitment domain family member 16): (cell type enhanced, 90.0 nCPM)
- CASP1: (cell type enhanced, 76.0 nCPM)
- CCDC141: (cell type enhanced, 92.5 nCPM)
- CCL13: (cell type enhanced, 40.7 nCPM)
- CCL18: (group enriched, 4.0 nCPM)
- CCL24: (cell type enhanced, 70.9 nCPM)
- CCL3: (cell type enhanced, 48.4 nCPM)
- CCL3L3: (group enriched, 8.8 nCPM)
- CCL4: (cell type enhanced, 100.9 nCPM)
- CCL4L2: (cell type enhanced, 30.9 nCPM)
- CCL8: (group enriched, 48.7 nCPM)
- CCR1: (cell type enhanced, 93.2 nCPM)
- CCR5: (group enriched, 13.5 nCPM)
- CCRL2: (cell type enhanced, 36.3 nCPM)
- CD109: (cell type enhanced, 103.5 nCPM)
- CD163: (cell type enhanced, 893.3 nCPM)
- CD163L1: (cell type enhanced, 218.0 nCPM)
- CD180: (cell type enhanced, 26.6 nCPM)
- CD1D: (cell type enhanced, 20.2 nCPM)
- CD200R1: (cell type enhanced, 34.1 nCPM)
- CD207: (group enriched, 16.2 nCPM)
- CD209: (cell type enhanced, 2.7 nCPM)
- CD300A: (cell type enhanced, 93.2 nCPM)
- CD300C: (cell type enhanced, 17.2 nCPM)
- CD300H: (group enriched, 1.2 nCPM)
- CD300LB: (group enriched, 29.9 nCPM)
- CD300LF: (cell type enhanced, 29.0 nCPM)
- CD302 (CD302 molecule): (cell type enhanced, 144.6 nCPM)
- CD33: (cell type enhanced, 53.1 nCPM)
- CD37 (CD37 molecule): (cell type enhanced, 174.2 nCPM)
- CD4 (CD4 molecule): (cell type enhanced, 175.1 nCPM)
- CD48: (cell type enhanced, 82.6 nCPM)
- CD53: (cell type enhanced, 328.4 nCPM)
- CD58: (cell type enhanced, 219.4 nCPM)
- CD68: (cell type enhanced, 65.9 nCPM)
- CD72: (cell type enhanced, 46.3 nCPM)
- CD74 (CD74 molecule): (cell type enhanced, 5932.6 nCPM)
- CD80: (cell type enhanced, 23.2 nCPM)
- CD83: (cell type enhanced, 1090.5 nCPM)
- CD84: (cell type enhanced, 165.7 nCPM)
- CD86: (group enriched, 338.1 nCPM)
- CD93: (cell type enhanced, 99.3 nCPM)
- CEACAM21: (cell type enhanced, 3.3 nCPM)
- CEACAM4: (cell type enhanced, 3.1 nCPM)
- CELA1 (chymotrypsin like elastase 1): (cell type enhanced, 1.7 nCPM)
- CEMP1: (cell type enhanced, 3.9 nCPM)
- CFP: (cell type enhanced, 1.0 nCPM)
- CGAS: (cell type enhanced, 51.1 nCPM)
- CH25H: (cell type enhanced, 34.7 nCPM)
- CHIT1: (group enriched, 146.0 nCPM)
- CHST11: (cell type enhanced, 746.0 nCPM)
- CIITA: (cell type enhanced, 199.0 nCPM)
- CLEC12A: (cell type enhanced, 62.8 nCPM)
- CLEC2B: (cell type enhanced, 192.1 nCPM)
- CLEC4A: (cell type enhanced, 3.4 nCPM)
- CLEC4F: (cell type enhanced, 7.1 nCPM)
- CLEC5A (C-type lectin domain containing 5A): (cell type enhanced, 42.4 nCPM)
- CLEC7A: (cell type enhanced, 304.9 nCPM)
- CLIC2: (cell type enhanced, 108.2 nCPM)
- CMKLR1: (cell type enhanced, 104.8 nCPM)
- COLEC12: (cell type enhanced, 387.9 nCPM)
- COLGALT1: (cell type enhanced, 96.8 nCPM)
- CORO1A: (cell type enhanced, 109.8 nCPM)
- CPM: (cell type enhanced, 612.0 nCPM)
- CPVL: (cell type enhanced, 423.0 nCPM)
- CSF1R: (cell type enhanced, 330.0 nCPM)
- CSF2RA: (cell type enhanced, 349.2 nCPM)
- CTSB: (cell type enhanced, 437.5 nCPM)
- CTSC: (cell type enhanced, 530.8 nCPM)
- CTSS: (cell type enhanced, 1043.0 nCPM)
- CTSZ: (cell type enhanced, 639.8 nCPM)
- CXCL10: (cell type enhanced, 46.8 nCPM)
- CXCL12: (cell type enhanced, 82.2 nCPM)
- CXCL3: (cell type enhanced, 638.1 nCPM)
- CXCL5: (cell type enhanced, 25.1 nCPM)
- CXCL8: (cell type enhanced, 2070.2 nCPM)
- CXCL9 (C-X-C motif chemokine ligand 9): (cell type enhanced, 25.8 nCPM)
- CXCR4: (cell type enhanced, 338.5 nCPM)
- CYBA (cytochrome b-245 alpha chain): (cell type enhanced, 1075.6 nCPM)
- CYBB: (cell type enhanced, 418.0 nCPM)
- CYRIA (CYFIP related Rac1 interactor A): (cell type enhanced, 402.8 nCPM)
- CYSLTR1: (cell type enhanced, 35.6 nCPM)
- CYSLTR2: (cell type enhanced, 26.4 nCPM)
- CYTH4: (cell type enhanced, 102.3 nCPM)
- DCSTAMP: (cell type enhanced, 14.4 nCPM)
- DLEU7: (cell type enhanced, 37.4 nCPM)
- DMXL2: (cell type enhanced, 286.4 nCPM)
- DNASE1L3 (deoxyribonuclease 1L3): (cell type enhanced, 45.1 nCPM)
- DOCK11 (dedicator of cytokinesis 11): (cell type enhanced, 241.9 nCPM)
- DOCK2: (cell type enhanced, 456.1 nCPM)
- DOCK4 (dedicator of cytokinesis 4): (cell type enhanced, 1540.4 nCPM)
- DOK2: (cell type enhanced, 97.1 nCPM)
- DPEP2: (cell type enhanced, 44.3 nCPM)
- DUSP6: (cell type enhanced, 185.7 nCPM)
- EBI3: (cell type enhanced, 61.9 nCPM)
- EDA: (cell type enhanced, 202.8 nCPM)
- EEIG2: (cell type enhanced, 176.4 nCPM)
- ELMO1: (cell type enhanced, 957.6 nCPM)
- EMILIN2: (cell type enhanced, 221.8 nCPM)
- EMP3: (cell type enhanced, 402.2 nCPM)
- ENSG00000249141: (cell type enhanced, 13.4 nCPM)
- ENSG00000249240: (cell type enhanced, 97.4 nCPM)
- ENSG00000250644: (cell type enhanced, 1.2 nCPM)
- ENSG00000254979: (cell type enhanced, 3.3 nCPM)
- ENSG00000279073: (cell type enhanced, 9.0 nCPM)
- ENSG00000285082: (cell type enhanced, 35.3 nCPM)
- ENSG00000285245: (cell type enhanced, 6.1 nCPM)
- ENSG00000285446: (cell type enhanced, 7.1 nCPM)
- ENSG00000289692: (group enriched, 7.0 nCPM)
- ENSG00000289768: (group enriched, 129.2 nCPM)
- ENTPD1: (cell type enhanced, 197.7 nCPM)
- EPB41L3: (cell type enhanced, 479.3 nCPM)
- EPSTI1: (cell type enhanced, 133.2 nCPM)
- ETV3L: (cell type enhanced, 2.3 nCPM)
- EVI2A: (cell type enhanced, 18.0 nCPM)
- EVI2B: (cell type enhanced, 188.4 nCPM)
- F13A1: (group enriched, 1161.7 nCPM)
- F2RL2: (cell type enhanced, 5.8 nCPM)
- FABP4: (cell type enhanced, 285.3 nCPM)
- FAM20A: (cell type enhanced, 152.3 nCPM)
- FCER1G (Fc epsilon receptor Ig): (cell type enhanced, 1050.3 nCPM)
- FCGR1A: (cell type enhanced, 50.2 nCPM)
- FCGR2B: (cell type enhanced, 116.7 nCPM)
- FCGR2C (Fc gamma receptor IIc (gene/pseudogene)): (group enriched, 28.6 nCPM)
- FCGRT: (cell type enhanced, 605.0 nCPM)
- FCN1 (ficolin 1): (cell type enhanced, 82.6 nCPM)
- FES: (cell type enhanced, 49.4 nCPM)
- FFAR3: (cell type enhanced, 2.0 nCPM)
- FGD2: (cell type enhanced, 165.4 nCPM)
- FGL2: (cell type enhanced, 448.4 nCPM)
- FGR (FGR proto-oncogene, Src family tyrosine kinase): (cell type enhanced, 103.3 nCPM)
- FLI1 (Fli-1 proto-oncogene, ETS transcription factor): (cell type enhanced, 258.1 nCPM)
- FLVCR2: (cell type enhanced, 67.1 nCPM)
- FMN1 (formin 1): (cell type enhanced, 547.7 nCPM)
- FNIP2 (folliculin interacting protein 2): (cell type enhanced, 530.6 nCPM)
- FPR3: (cell type enhanced, 236.0 nCPM)
- FRMD4B: (cell type enhanced, 950.7 nCPM)
- FYB1: (cell type enhanced, 459.2 nCPM)
- GAB3: (cell type enhanced, 87.3 nCPM)
- GAL3ST4: (cell type enhanced, 18.5 nCPM)
- GAPT: (cell type enhanced, 27.5 nCPM)
- GAS2L3: (cell type enhanced, 104.3 nCPM)
- GAS7: (cell type enhanced, 385.3 nCPM)
- GASK1B: (cell type enhanced, 97.9 nCPM)
- GBP5: (cell type enhanced, 14.7 nCPM)
- GFRA2 (GDNF family receptor alpha 2): (cell type enhanced, 55.8 nCPM)
- GGTA1: (cell type enhanced, 199.9 nCPM)
- GIMAP2 (GTPase, IMAP family member 2): (cell type enhanced, 35.2 nCPM)
- GIMAP4: (cell type enhanced, 92.2 nCPM)
- GIMAP5: (cell type enhanced, 4.2 nCPM)
- GIMAP6: (cell type enhanced, 21.5 nCPM)
- GIMAP7: (cell type enhanced, 58.5 nCPM)
- GIMAP8: (group enriched, 50.3 nCPM)
- GLA: (cell type enhanced, 179.2 nCPM)
- GLIPR1: (cell type enhanced, 206.0 nCPM)
- GM2A: (cell type enhanced, 86.6 nCPM)
- GNA13: (cell type enhanced, 397.4 nCPM)
- GNB4: (cell type enhanced, 142.8 nCPM)
- GPNMB (glycoprotein nmb): (cell type enhanced, 360.8 nCPM)
- GPR132: (cell type enhanced, 117.8 nCPM)
- GPR137B: (cell type enhanced, 230.6 nCPM)
- GPR141: (cell type enhanced, 1.8 nCPM)
- GPR183: (cell type enhanced, 786.0 nCPM)
- GPR34: (group enriched, 185.7 nCPM)
- GPR42: (cell type enhanced, 1.8 nCPM)
- GPR65: (cell type enhanced, 63.5 nCPM)
- GPR82: (cell type enhanced, 19.6 nCPM)
- GPR84: (group enriched, 18.6 nCPM)
- GPRIN3: (cell type enhanced, 207.2 nCPM)
- GRK3: (cell type enhanced, 315.6 nCPM)
- GRN: (cell type enhanced, 634.7 nCPM)
- GSDMA: (cell type enhanced, 5.0 nCPM)
- HAVCR2: (group enriched, 175.5 nCPM)
- HCK: (cell type enhanced, 240.3 nCPM)
- HCLS1 (hematopoietic cell-specific Lyn substrate 1): (cell type enhanced, 412.0 nCPM)
- HCST: (cell type enhanced, 251.9 nCPM)
- HEATR3: (cell type enhanced, 57.1 nCPM)
- HK3: (cell type enhanced, 18.2 nCPM)
- HLA-DMA: (cell type enhanced, 263.7 nCPM)
- HLA-DMB: (cell type enhanced, 54.8 nCPM)
- HLA-DOA: (cell type enhanced, 3.1 nCPM)
- HLA-DPB1: (cell type enhanced, 1467.9 nCPM)
- HLA-DQA1: (group enriched, 459.8 nCPM)
- HLA-DQA2: (cell type enhanced, 13.4 nCPM)
- HLA-DQB1: (cell type enhanced, 346.8 nCPM)
- HLA-DQB2: (group enriched, 5.8 nCPM)
- HLA-DRB1: (cell type enhanced, 1240.7 nCPM)
- HLA-DRB5: (cell type enhanced, 284.1 nCPM)
- HMOX1 (heme oxygenase 1): (cell type enhanced, 565.0 nCPM)
- HRH1: (cell type enhanced, 133.9 nCPM)
- HS3ST2: (cell type enhanced, 251.9 nCPM)
- HTR7: (cell type enhanced, 30.1 nCPM)
- ICAM1: (cell type enhanced, 300.0 nCPM)
- IER5: (cell type enhanced, 236.8 nCPM)
- IFI44: (cell type enhanced, 61.9 nCPM)
- IFI44L: (cell type enhanced, 72.0 nCPM)
- IFNAR2-IL10RB: (cell type enhanced, 1.3 nCPM)
- IGFLR1: (cell type enhanced, 8.8 nCPM)
- IGSF21: (cell type enhanced, 119.8 nCPM)
- IGSF6: (cell type enhanced, 129.3 nCPM)
- IL10: (cell type enhanced, 94.9 nCPM)
- IL10RA: (cell type enhanced, 166.4 nCPM)
- IL12RB1: (cell type enhanced, 13.5 nCPM)
- IL13RA1: (cell type enhanced, 222.2 nCPM)
- IL18BP: (cell type enhanced, 21.5 nCPM)
- IL1A: (cell type enhanced, 47.7 nCPM)
- IL1B: (cell type enhanced, 1016.8 nCPM)
- IL22RA2: (cell type enhanced, 2.3 nCPM)
- IL2RA: (cell type enhanced, 51.3 nCPM)
- IL4I1: (cell type enhanced, 48.4 nCPM)
- INHBA: (cell type enhanced, 63.0 nCPM)
- INSIG1: (cell type enhanced, 407.9 nCPM)
- INSYN2B: (cell type enhanced, 67.3 nCPM)
- IRAK2: (cell type enhanced, 131.9 nCPM)
- IRF5: (cell type enhanced, 32.4 nCPM)
- IRF8: (cell type enhanced, 158.9 nCPM)
- ITGAD: (cell type enhanced, 11.1 nCPM)
- ITGAM: (cell type enhanced, 116.8 nCPM)
- ITGAX: (cell type enhanced, 204.2 nCPM)
- ITGB2: (cell type enhanced, 344.6 nCPM)
- ITSN1: (cell type enhanced, 452.1 nCPM)
- JAML: (cell type enhanced, 136.8 nCPM)
- JDP2: (cell type enhanced, 188.8 nCPM)
- KBTBD8: (cell type enhanced, 20.1 nCPM)
- KCNAB2: (cell type enhanced, 107.3 nCPM)
- KCNJ5: (cell type enhanced, 21.4 nCPM)
- KCNK13: (cell type enhanced, 49.4 nCPM)
- KCTD12: (cell type enhanced, 300.8 nCPM)
- KLHL6: (cell type enhanced, 134.5 nCPM)
- KMO: (cell type enhanced, 203.4 nCPM)
- KYNU: (cell type enhanced, 585.3 nCPM)
- LAPTM5 (lysosomal protein transmembrane 5): (cell type enhanced, 775.5 nCPM)
- LAT2: (cell type enhanced, 102.1 nCPM)
- LGALS9: (cell type enhanced, 127.5 nCPM)
- LGI2: (cell type enhanced, 13.0 nCPM)
- LGMN: (cell type enhanced, 653.4 nCPM)
- LILRA1: (cell type enhanced, 2.9 nCPM)
- LILRA2: (cell type enhanced, 7.2 nCPM)
- LILRB2: (cell type enhanced, 8.6 nCPM)
- LILRB5: (group enriched, 14.0 nCPM)
- LIPA: (cell type enhanced, 360.9 nCPM)
- LOXL3: (cell type enhanced, 40.8 nCPM)
- LPAR6: (cell type enhanced, 227.8 nCPM)
- LPXN: (cell type enhanced, 191.6 nCPM)
- LRRC25: (cell type enhanced, 54.5 nCPM)
- LST1: (cell type enhanced, 204.2 nCPM)
- LTC4S: (cell type enhanced, 43.8 nCPM)
- LY86 (lymphocyte antigen 86): (cell type enhanced, 145.7 nCPM)
- LYVE1: (cell type enhanced, 400.6 nCPM)
- MAF: (cell type enhanced, 355.4 nCPM)
- MAFB: (cell type enhanced, 477.8 nCPM)
- MAMDC2: (cell type enhanced, 116.6 nCPM)
- MAN1A1: (cell type enhanced, 845.5 nCPM)
- MAN2B1: (cell type enhanced, 47.9 nCPM)
- MANBA: (cell type enhanced, 398.0 nCPM)
- MB21D2: (cell type enhanced, 176.5 nCPM)
- MCOLN1: (cell type enhanced, 67.5 nCPM)
- MCOLN2: (cell type enhanced, 61.3 nCPM)
- MCTP1: (cell type enhanced, 700.2 nCPM)
- MEF2C: (cell type enhanced, 688.0 nCPM)
- MERTK: (cell type enhanced, 427.7 nCPM)
- MFSD1: (cell type enhanced, 315.6 nCPM)
- MGAT1: (cell type enhanced, 369.5 nCPM)
- MILR1: (cell type enhanced, 36.4 nCPM)
- MLKL: (cell type enhanced, 46.9 nCPM)
- MMP19: (cell type enhanced, 237.8 nCPM)
- MPEG1: (cell type enhanced, 194.7 nCPM)
- MRC1: (cell type enhanced, 1040.9 nCPM)
- MS4A4A: (cell type enhanced, 576.1 nCPM)
- MS4A4E: (group enriched, 253.1 nCPM)
- MS4A6A: (cell type enhanced, 792.1 nCPM)
- MSR1: (cell type enhanced, 671.3 nCPM)
- MYO1F: (cell type enhanced, 245.6 nCPM)
- MYO1G: (cell type enhanced, 29.7 nCPM)
- MYO5A (myosin VA): (cell type enhanced, 435.2 nCPM)
- MYO9B: (cell type enhanced, 431.0 nCPM)
- NCKAP1L: (cell type enhanced, 193.2 nCPM)
- NFKB1: (cell type enhanced, 1132.5 nCPM)
- NFKBID: (cell type enhanced, 134.1 nCPM)
- NINJ1: (cell type enhanced, 193.8 nCPM)
- NLRP3 (NLR family pyrin domain containing 3): (cell type enhanced, 48.1 nCPM)
- NOD2: (cell type enhanced, 19.0 nCPM)
- NOX3: (cell type enhanced, 2.2 nCPM)
- NPL: (cell type enhanced, 234.2 nCPM)
- NR4A2: (cell type enhanced, 523.7 nCPM)
- NR4A3: (cell type enhanced, 412.7 nCPM)
- NRP1: (cell type enhanced, 453.0 nCPM)
- NRP2: (cell type enhanced, 210.5 nCPM)
- OAS2: (cell type enhanced, 18.6 nCPM)
- OGFRL1: (cell type enhanced, 276.8 nCPM)
- OLFML2B: (cell type enhanced, 49.8 nCPM)
- OLR1 (oxidized low density lipoprotein receptor 1): (group enriched, 318.3 nCPM)
- OR2B11: (group enriched, 1.5 nCPM)
- OSCAR: (cell type enhanced, 4.6 nCPM)
- OTOA: (cell type enhanced, 9.6 nCPM)
- OTULINL: (cell type enhanced, 115.3 nCPM)
- P2RX7: (cell type enhanced, 84.3 nCPM)
- P2RY13: (cell type enhanced, 78.7 nCPM)
- P2RY14: (cell type enhanced, 140.2 nCPM)
- P2RY6: (cell type enhanced, 50.0 nCPM)
- PADI2: (cell type enhanced, 91.4 nCPM)
- PALD1: (cell type enhanced, 120.7 nCPM)
- PAPSS2: (cell type enhanced, 360.3 nCPM)
- PARVG: (cell type enhanced, 98.3 nCPM)
- PDE4A: (cell type enhanced, 130.5 nCPM)
- PDGFB: (cell type enhanced, 71.4 nCPM)
- PDGFC: (cell type enhanced, 387.3 nCPM)
- PECAM1: (cell type enhanced, 152.3 nCPM)
- PID1: (cell type enhanced, 525.4 nCPM)
- PIK3AP1: (cell type enhanced, 228.3 nCPM)
- PIK3R5: (cell type enhanced, 460.4 nCPM)
- PIK3R6: (cell type enhanced, 24.4 nCPM)
- PLA2G15: (cell type enhanced, 47.9 nCPM)
- PLA2G2D: (cell type enhanced, 3.1 nCPM)
- PLAUR (plasminogen activator, urokinase receptor): (cell type enhanced, 787.2 nCPM)
- PLCB2: (cell type enhanced, 45.3 nCPM)
- PLXDC2: (cell type enhanced, 1941.1 nCPM)
- PLXND1 (plexin D1): (cell type enhanced, 114.6 nCPM)
- POU2F2: (cell type enhanced, 119.6 nCPM)
- PPT1: (cell type enhanced, 196.8 nCPM)
- PRAM1: (cell type enhanced, 45.1 nCPM)
- PRSS36: (cell type enhanced, 10.2 nCPM)
- PSAP: (cell type enhanced, 1473.0 nCPM)
- PTAFR: (cell type enhanced, 83.7 nCPM)
- PTGER4: (cell type enhanced, 99.8 nCPM)
- PTPRE: (cell type enhanced, 380.0 nCPM)
- PYCARD: (cell type enhanced, 223.7 nCPM)
- RAB20: (cell type enhanced, 251.3 nCPM)
- RAB31: (cell type enhanced, 758.4 nCPM)
- RAB39A: (cell type enhanced, 34.5 nCPM)
- RAB7B (RAB7B, member RAS oncogene family): (cell type enhanced, 41.9 nCPM)
- RAPGEF1: (cell type enhanced, 543.8 nCPM)
- RBPJ: (cell type enhanced, 1462.7 nCPM)
- RCSD1: (cell type enhanced, 186.8 nCPM)
- REL: (cell type enhanced, 541.4 nCPM)
- RELT: (cell type enhanced, 47.1 nCPM)
- RENBP: (cell type enhanced, 47.9 nCPM)
- RFPL4A: (cell type enhanced, 1.2 nCPM)
- RGL1: (cell type enhanced, 455.9 nCPM)
- RGS1: (cell type enhanced, 789.5 nCPM)
- RGS19: (cell type enhanced, 81.3 nCPM)
- RGS2: (cell type enhanced, 491.7 nCPM)
- RHBDF2: (cell type enhanced, 138.9 nCPM)
- RIN3: (cell type enhanced, 288.6 nCPM)
- RNASE1: (cell type enhanced, 1415.3 nCPM)
- RNASE6: (cell type enhanced, 238.6 nCPM)
- RNASET2: (cell type enhanced, 224.6 nCPM)
- RNF135: (cell type enhanced, 63.9 nCPM)
- RNF144B: (cell type enhanced, 522.3 nCPM)
- RNF166: (cell type enhanced, 45.4 nCPM)
- RUFY4: (cell type enhanced, 7.0 nCPM)
- RUNX3: (cell type enhanced, 96.9 nCPM)
- S100Z: (cell type enhanced, 35.6 nCPM)
- SAMHD1 (SAM and HD domain containing deoxynucleoside triphosphate triphosphohydrolase 1): (cell type enhanced, 329.5 nCPM)
- SAP30: (cell type enhanced, 100.5 nCPM)
- SASH3: (cell type enhanced, 30.1 nCPM)
- SCIMP: (cell type enhanced, 67.9 nCPM)
- SCN9A: (cell type enhanced, 142.0 nCPM)
- SDS: (group enriched, 155.8 nCPM)
- SECTM1: (cell type enhanced, 28.2 nCPM)
- SELENOP: (cell type enhanced, 1395.9 nCPM)
- SELPLG: (cell type enhanced, 49.5 nCPM)
- SEMA6B: (cell type enhanced, 57.9 nCPM)
- SERPINB9: (cell type enhanced, 356.9 nCPM)
- SFMBT2: (cell type enhanced, 533.2 nCPM)
- SH2B3 (SH2B adaptor protein 3): (cell type enhanced, 272.9 nCPM)
- SH3TC1: (cell type enhanced, 109.0 nCPM)
- SIGLEC1: (group enriched, 119.9 nCPM)
- SIGLEC10: (cell type enhanced, 67.4 nCPM)
- SIGLEC12: (cell type enhanced, 10.5 nCPM)
- SIGLEC14: (cell type enhanced, 1.2 nCPM)
- SIGLEC16 (sialic acid binding Ig like lectin 16 (gene/pseudogene)): (cell type enhanced, 7.7 nCPM)
- SIGLEC7 (sialic acid binding Ig like lectin 7): (cell type enhanced, 24.1 nCPM)
- SIGLEC8: (cell type enhanced, 12.3 nCPM)
- SIGLEC9: (cell type enhanced, 46.4 nCPM)
- SIRPA: (cell type enhanced, 128.0 nCPM)
- SIRPB2: (cell type enhanced, 56.5 nCPM)
- SLAMF1: (cell type enhanced, 17.6 nCPM)
- SLAMF7: (cell type enhanced, 38.5 nCPM)
- SLAMF8: (cell type enhanced, 37.7 nCPM)
- SLAMF9: (cell type enhanced, 4.9 nCPM)
- SLC15A3: (cell type enhanced, 87.2 nCPM)
- SLC16A10: (cell type enhanced, 529.7 nCPM)
- SLC16A6: (cell type enhanced, 47.9 nCPM)
- SLC1A3: (cell type enhanced, 622.7 nCPM)
- SLC31A2: (cell type enhanced, 89.9 nCPM)
- SLC37A2: (cell type enhanced, 61.3 nCPM)
- SLC7A7: (cell type enhanced, 128.8 nCPM)
- SLC9A9: (cell type enhanced, 830.7 nCPM)
- SLCO2B1: (group enriched, 421.7 nCPM)
- SLFN11 (schlafen family member 11): (cell type enhanced, 68.0 nCPM)
- SNX10: (cell type enhanced, 180.1 nCPM)
- SNX20 (sorting nexin 20): (cell type enhanced, 16.1 nCPM)
- SNX8: (cell type enhanced, 152.8 nCPM)
- SPI1: (cell type enhanced, 295.4 nCPM)
- SPRED1: (cell type enhanced, 404.7 nCPM)
- SRGN: (cell type enhanced, 2654.5 nCPM)
- ST8SIA4: (cell type enhanced, 195.4 nCPM)
- STAB1: (cell type enhanced, 341.7 nCPM)
- STARD13: (cell type enhanced, 562.0 nCPM)
- STARD8: (cell type enhanced, 24.6 nCPM)
- STK10: (cell type enhanced, 264.6 nCPM)
- STX11 (syntaxin 11): (cell type enhanced, 171.5 nCPM)
- SUCNR1: (cell type enhanced, 28.9 nCPM)
- SYK: (cell type enhanced, 326.0 nCPM)
- TAMALIN: (cell type enhanced, 88.6 nCPM)
- TASL: (cell type enhanced, 43.6 nCPM)
- TBXAS1: (cell type enhanced, 682.4 nCPM)
- TCHH: (cell type enhanced, 28.4 nCPM)
- TFEC: (cell type enhanced, 218.1 nCPM)
- TFRC: (cell type enhanced, 398.1 nCPM)
- TG: (cell type enhanced, 64.0 nCPM)
- TGFBI: (cell type enhanced, 323.1 nCPM)
- THBD: (cell type enhanced, 103.8 nCPM)
- THBS1: (cell type enhanced, 365.7 nCPM)
- THEMIS2: (cell type enhanced, 142.6 nCPM)
- TLR1: (cell type enhanced, 97.9 nCPM)
- TLR5: (cell type enhanced, 46.3 nCPM)
- TLR7: (cell type enhanced, 29.3 nCPM)
- TM6SF1: (cell type enhanced, 89.7 nCPM)
- TMEM106A: (cell type enhanced, 65.5 nCPM)
- TMEM150B: (cell type enhanced, 11.9 nCPM)
- TMEM255B (transmembrane protein 255B): (cell type enhanced, 21.8 nCPM)
- TMEM26 (transmembrane protein 26): (cell type enhanced, 21.9 nCPM)
- TMEM273: (cell type enhanced, 47.3 nCPM)
- TNFAIP2: (cell type enhanced, 220.1 nCPM)
- TNFRSF1B: (cell type enhanced, 321.3 nCPM)
- TNFRSF4: (cell type enhanced, 15.3 nCPM)
- TNFSF13B: (cell type enhanced, 100.6 nCPM)
- TNFSF18: (cell type enhanced, 7.6 nCPM)
- TNFSF8 (TNF superfamily member 8): (cell type enhanced, 44.1 nCPM)
- TNIP3: (cell type enhanced, 23.6 nCPM)
- TRAF1: (cell type enhanced, 88.0 nCPM)
- TRIM14: (cell type enhanced, 108.7 nCPM)
- TRPM2: (cell type enhanced, 113.2 nCPM)
- TRPV2: (cell type enhanced, 34.8 nCPM)
- TTYH2: (cell type enhanced, 50.0 nCPM)
- TTYH3: (cell type enhanced, 139.7 nCPM)
- TYMP: (cell type enhanced, 281.0 nCPM)
- TYROBP: (cell type enhanced, 1616.8 nCPM)
- UNC93B1: (cell type enhanced, 83.3 nCPM)
- VASH1: (cell type enhanced, 61.3 nCPM)
- VAV1: (cell type enhanced, 118.1 nCPM)
- VENTX: (group enriched, 14.6 nCPM)
- VSIG4: (cell type enhanced, 452.7 nCPM)
- WAS: (cell type enhanced, 84.8 nCPM)
- WDFY4: (cell type enhanced, 129.5 nCPM)
- ZC3H12D (zinc finger CCCH-type containing 12D): (cell type enhanced, 21.9 nCPM)
- ZEB2: (cell type enhanced, 1416.3 nCPM)
- ZNF267: (cell type enhanced, 151.6 nCPM)
- ZNF331: (cell type enhanced, 781.1 nCPM)
- ZNF469: (cell type enhanced, 8.2 nCPM)
- ZNF710: (cell type enhanced, 202.9 nCPM)
